GeneRIF Biological Term Annotations
Organism: Homo sapiens
Source: Harmonizome
Statements describing functions of genes distilled from biomedical publications

## tipassociated
Genes: KIF2C, NXF1

## processingpresentation
Genes: HLA-DOA, HLA-DOB

## proteins2
Genes: BMP2, LTBP2, LTBP3, PCSK5

## gpr
Genes: FFAR4, GPER1, GPSM1

## membraneextracellular
Genes: CELA1, HSPG2, KCNK5

## tumorshed
Genes: CD4, CTSB, IL2RG, VEGFA

## tip120b
Genes: CAND2, MYOD1, UBE3C

## synapsin
Genes: DTNBP1, S100A1, SYN1, SYN2, SYN3

## gproteinmediated
Genes: CACNA1A, GNAI2, OXTR

## genesmetaanalysis
Genes: ABCB1, GSTP1, SLC6A3

## factor2induced
Genes: FGF2, FRS2, HPSE, SDC1

## hypohidrotic
Genes: CHRM3, COG6, EDA, EDAR, EDARADD

## lungscc
Genes: MIR133A1, MIR133A2

## dominantpositive
Genes: HSF1, MPL, OPRL1, SNCA

## ibrinogen
Genes: FGA, FN1

## transcriptionrepair
Genes: ERCC3, GTF2H2

## lymphomagenic
Genes: MIR17HG, MIR618, MYC

## proteinand
Genes: CETP, LIPC

## bindingautoactivation
Genes: F12, KLK1, KNG1

## thimet
Genes: NLN, THOP1

## cancerassociatedmesenchymal
Genes: MIR155, S100A4

## secretionrelease
Genes: CERT1, OSBP

## developmentfunction
Genes: FOXL2, IGSF11, PGF, RSPO1, TSPYL1, WNT4

## earlymid
Genes: CRP, FRA16D

## activityreview
Genes: CYP2A6, SHH, SIRT1, TP73

## response4
Genes: GDF2, PAWR

## ruptures
Genes: COL12A1, COL1A1, COL5A1, FASN, MMP3, NOS3

## leukaemialymphoma
Genes: AKT1, BCL2, NDRG2, PIK3CA, PTEN

## bindingdependent
Genes: ASIC1, CYBA, IGFBP5, MIR27A, SPI1, TARDBP

## earlyphase
Genes: ALB, GIP, HBA1, MAP1LC3A, NCOR2, WFDC2

